Disease: congenital disorder of glycosylation It
Species: Rattus norvegicus
Database: Rat Genome Database disease ontology annotations
Description: A congenital disorder of glycosylation I that is characterized by a wide range of clinical manifestations, most commonly presenting with bifid uvula with or without cleft palate at birth, associated with growth delay, hepatopathy with elevated aminotransferase serum levels, myopathy (including exercise-related fatigue, exercise intolerance, muscle weakness), intermittent hypoglycemia, and dilated cardiomyopathy and/or cardiac arrest, due to decreased phosphoglucomutase 1 enzyme activity and has material basis in homozygous or compound heterozygous mutation in the PGM1 gene on chromosome 1p31.
Identifier: DOID:0080570
Synonyms: CDG1T; CDG It; CDGIt; congenital disorder of glycosylation 1t; congenital disorder of glycosylation type 1T; congenital disorder of glycosylation, type IT
Parent terms: is a congenital disorder of glycosylation type I; is a autosomal recessive disease; is a glycogen storage disease
Evidence codes: ISO sequence orthology

Genes annotated directly (1):
- Pgm1 (phosphoglucomutase 1): ISO from CTD; ISO from OMIM; ISO from ClinVar PMID:16199547
